Organism: Caenorhabditis elegans
Source: Alliance of Genome Resources disease annotations
Evidence codes: IEA electronic annotation

Associated genes (121):
- sco-1 (Thioredoxin domain-containing protein): implicated via orthology, IEA based on SCO1 (Sce), SCO2 (Hsa)
- cyp-34A2 (CYtochrome P450 family): marker via orthology, IEA based on Cyp2e1 (Rno)
- clp-4 (Calpain clp-4): marker via orthology, IEA based on Capn2 (Rno)
- srp-7 (Serpin domain-containing protein): implicated via orthology, IEA based on AGT (Hsa)
- srp-6 (Serpin domain-containing protein): implicated via orthology, IEA based on AGT (Hsa)
- cri-2 (Putative metalloproteinase inhibitor tag-225): marker via orthology, IEA based on TIMP2 (Hsa)
- lgg-2 (Protein lgg;Protein lgg-2): marker via orthology, IEA based on MAP1LC3A (Hsa)
- mtpn-1 (ANK_REP_REGION domain-containing protein): implicated via orthology, IEA based on Mtpn (Mmu)
- ant-1.4 (ADP/ATP translocase): implicated via orthology, IEA based on PET9 (Sce), SLC25A4 (Hsa)
- K12C11.1 (Peptidase M24 domain-containing protein;Xaa-Pro dipeptidase): implicated via orthology, IEA based on Pepd (Mmu)
- scav-4 (SCAVenger receptor (CD36 family) related): marker via orthology, IEA based on Cd36 (Rno)
- scav-6 (SCAVenger receptor (CD36 family) related): marker via orthology, IEA based on Cd36 (Rno)
- tnt-4 (Troponin T, skeletal muscle): implicated via orthology, IEA based on TNNT2 (Hsa), tnnt2a (Dre)
- mtcu-1 (TrmE-type G domain-containing protein): implicated via orthology, IEA based on gtpbp3 (Dre)
- cyp-34A7 (CYtochrome P450 family): marker via orthology, IEA based on Cyp2e1 (Rno)
- ant-1.1 (ADP/ATP translocase): implicated via orthology, IEA based on PET9 (Sce), SLC25A4 (Hsa)
- nmat-1 (Nicotinamide-nucleotide adenylyltransferase): marker via orthology, IEA based on Nmnat2 (Rno)
- lmp-1 (LAMP family protein lmp-1): implicated via orthology, IEA based on Lamp2 (Rno)
- cyp-33C2 (CYtochrome P450 family): marker via orthology, IEA based on Cyp2e1 (Rno)
- cyp-35C1 (CYtochrome P450 family): marker via orthology, IEA based on Cyp2e1 (Rno)
- srp-8 (Serpin domain-containing protein): implicated via orthology, IEA based on AGT (Hsa)
- acn-1 (Inactive angiotensin-converting enzyme-related protein): implicated via orthology, IEA based on ACE (Hsa) | marker via orthology, IEA based on ACE2 (Hsa)
- C53A5.17 (tRNA (guanine(37)-N(1))-methyltransferase): implicated via orthology, IEA based on TRM5 (Sce)
- let-60 (Ras protein let-60): implicated via orthology, IEA based on Ras85D (Dme)
- scav-1 (SCAVenger receptor (CD36 family) related): marker via orthology, IEA based on Cd36 (Rno)
- deb-1 (Vinculin): implicated via orthology, IEA based on VCL (Hsa)
- cyp-35A4 (CYtochrome P450 family): marker via orthology, IEA based on Cyp2e1 (Rno)
- clp-7 (Calpain catalytic domain-containing protein): marker via orthology, IEA based on Capn2 (Rno)
- let-23 (Receptor tyrosine-protein kinase let-23;receptor protein-tyrosine kinase): implicated via orthology, IEA based on Erbb2 (Rno)
- cyp-33C12 (CYtochrome P450 family): marker via orthology, IEA based on Cyp2e1 (Rno)
- clp-3 (Calpain catalytic domain-containing protein): marker via orthology, IEA based on Capn2 (Rno)
- unc-27 (Troponin I 2): implicated via orthology, IEA based on TNNI3 (Hsa)
- cyp-33C3 (CYtochrome P450 family): marker via orthology, IEA based on Cyp2e1 (Rno)
- myo-2 (Myosin-2): implicated via orthology, IEA based on MYH7 (Hsa), Myh7b (Rno); IEA based on MYH7 (Hsa)
- timp-1 (NTR domain-containing protein): marker via orthology, IEA based on TIMP2 (Hsa)
- K03B8.6 (uncharacterized protein): marker via orthology, IEA based on MMP9 (Hsa)
- nduf-2.2 (Complex I-49kD): implicated via orthology, IEA based on NDUFS2 (Hsa)
- ptp-2 (Tyrosine-protein phosphatase non-receptor type ptp-2): implicated via orthology, IEA based on Ptpn11 (Mmu)
- cyp-34A5 (CYtochrome P450 family): marker via orthology, IEA based on Cyp2e1 (Rno)
- cyp-14A2 (CYtochrome P450 family): marker via orthology, IEA based on Cyp2e1 (Rno)
- tni-1 (Troponin I 1): implicated via orthology, IEA based on TNNI3 (Hsa)
- cyp-35A3 (CYtochrome P450 family): marker via orthology, IEA based on Cyp2e1 (Rno)
- act-4 (Actin;Actin-4): implicated via orthology, IEA based on Act57B (Dme)
- egl-19 (Voltage-dependent L-type calcium channel subunit alpha): implicated via orthology, IEA based on CACNA1C (Hsa)
- srp-2 (Serpin domain-containing protein): implicated via orthology, IEA based on AGT (Hsa)
- nmat-2 (Nicotinamide/nicotinic acid mononucleotide adenylyltransferase 2): marker via orthology, IEA based on Nmnat2 (Rno)
- scav-3 (Sensory neuron membrane protein 2): marker via orthology, IEA based on Cd36 (Rno)
- cyp-33C8 (CYtochrome P450 family): marker via orthology, IEA based on Cyp2e1 (Rno)
- clp-1 (Calpain clp-1): marker via orthology, IEA based on Capn2 (Rno)
- cyp-34A1 (CYtochrome P450 family): marker via orthology, IEA based on Cyp2e1 (Rno)
- cyp-33B1 (CYtochrome P450 family): marker via orthology, IEA based on Cyp2e1 (Rno)
- C47E12.2 (ADP/ATP translocase): implicated via orthology, IEA based on PET9 (Sce)
- act-1 (Actin-1): implicated via orthology, IEA based on Act57B (Dme)
- myo-5 (MYOsin heavy chain structural genes): implicated via orthology, IEA based on MYH7 (Hsa); IEA based on MYH7 (Hsa), MYH7B (Hsa), Myh7b (Rno)
- cyp-33E1 (CYtochrome P450 family): marker via orthology, IEA based on Cyp2e1 (Rno)
- ant-1.2 (ADP/ATP translocase): implicated via orthology, IEA based on PET9 (Sce), SLC25A4 (Hsa)
- act-2 (Actin-2): implicated via orthology, IEA based on Act57B (Dme)
- myo-1 (Myosin-1): implicated via orthology, IEA based on MYH7 (Hsa), MYH7B (Hsa), Myh7b (Rno); IEA based on MYH7 (Hsa)
- cyp-33C11 (CYtochrome P450 family): marker via orthology, IEA based on Cyp2e1 (Rno)
- Y105C5A.24 (Protein kinase domain-containing protein): marker via orthology, IEA based on MAP3K7 (Hsa)
- ndua-7 (NADH dehydrogenase): implicated via orthology, IEA based on ndufa7 (Dre)
- cyp-35D1 (putative cytochrome P450 cyp-35D1): marker via orthology, IEA based on Cyp2e1 (Rno)
- stim-1 (Stromal interaction molecule 1): implicated via orthology, IEA based on Stim (Dme)
- cyp-34A9 (CYtochrome P450 family): marker via orthology, IEA based on Cyp2e1 (Rno)
- bec-1 (Beclin homolog): marker via orthology, IEA based on BECN1 (Hsa)
- cyp-14A4 (CYtochrome P450 family): marker via orthology, IEA based on Cyp2e1 (Rno)
- cyp-35B2 (CYtochrome P450 family): marker via orthology, IEA based on Cyp2e1 (Rno)
- cyp-33C9 (CYtochrome P450 family): marker via orthology, IEA based on Cyp2e1 (Rno)
- cyp-33C6 (CYtochrome P450 family): marker via orthology, IEA based on Cyp2e1 (Rno)
- cyp-35A1 (CYtochrome P450 family): marker via orthology, IEA based on Cyp2e1 (Rno)
- myo-3 (Myosin-3): implicated via orthology, IEA based on Myh7b (Rno)
- lmp-2 (Lysosome-associated membrane glycoprotein 5): implicated via orthology, IEA based on LAMP2 (Hsa), Lamp2 (Rno)
- cyp-33C1 (CYtochrome P450 family): marker via orthology, IEA based on Cyp2e1 (Rno)
- orai-1 (Protein orai): implicated via orthology, IEA based on Orai (Dme)
- tni-3 (Troponin I 3): implicated via orthology, IEA based on TNNI3 (Hsa)
- tnt-2 (Troponin T): implicated via orthology, IEA based on TNNT2 (Hsa), tnnt2a (Dre)
- daf-9 (3-ketosteroid oxygenase;Cytochrome P450): marker via orthology, IEA based on Cyp2e1 (Rno)
- cpl-1 (Cathepsin L-like): implicated via orthology, IEA based on CTSL (Hsa)
- mup-2 (Troponin T): implicated via orthology, IEA based on TNNT2 (Hsa), tnnt2a (Dre)
- cyp-14A5 (CYtochrome P450 family): marker via orthology, IEA based on Cyp2e1 (Rno)
- cyp-33C5 (CYtochrome P450 family): marker via orthology, IEA based on Cyp2e1 (Rno)
- mlp-1 (Cysteine-rich protein 1): implicated via orthology, IEA based on CSRP3 (Hsa), Csrp3 (Mmu)
- cyp-36A1 (putative cytochrome P450 CYP36A1): marker via orthology, IEA based on Cyp2e1 (Rno)
- cav-1 (Caveolin;Caveolin-1): implicated via orthology, IEA based on Cav1 (Mmu), Cav3 (Mmu)
- cts-1 (putative citrate synthase, mitochondrial): implicated via orthology, IEA based on CS (Hsa)
- unc-78 (Actin-interacting protein 1): implicated via orthology, IEA based on AIP1 (Sce)
- dach-1 (CYtochrome P450 family): marker via orthology, IEA based on Cyp2e1 (Rno)
- cyp-35A5 (CYtochrome P450 family): marker via orthology, IEA based on Cyp2e1 (Rno)
- cyp-35B1 (CYtochrome P450 family): marker via orthology, IEA based on Cyp2e1 (Rno)
- cyp-33E2 (CYtochrome P450 family): marker via orthology, IEA based on Cyp2e1 (Rno)
- cox-15 (EOG090X04TT): implicated via orthology, IEA based on COX15 (Hsa)
- zmp-5 (Peptidase metallopeptidase domain-containing protein): implicated via orthology, IEA based on MMP1 (Hsa) | marker via orthology, IEA based on MMP2 (Hsa)
- cyp-35A2 (CYtochrome P450 family): marker via orthology, IEA based on Cyp2e1 (Rno)
- daf-2 (Insulin-like receptor subunit beta;Protein kinase domain-containing protein;receptor protein-tyrosine kinase): marker via orthology, IEA based on IGF1R (Hsa)
- cyp-35B3 (CYtochrome P450 family): marker via orthology, IEA based on Cyp2e1 (Rno)
- sdhd-1 (Putative succinate dehydrogenase): implicated via orthology, IEA based on SDH4 (Sce)
- gas-1 (putative NADH dehydrogenase): implicated via orthology, IEA based on NDUFS2 (Hsa)
- ccb-1 (Guanylate kinase/L-type calcium channel beta subunit domain-containing protein): implicated via orthology, IEA based on CACNB2 (Hsa)
- cox-6B (Cytochrome oxidase c subunit VIb): implicated via orthology, IEA based on COX12 (Sce)
- cyp-34A8 (CYtochrome P450 family): marker via orthology, IEA based on Cyp2e1 (Rno)
- cyp-33C4 (CYtochrome P450 family): marker via orthology, IEA based on Cyp2e1 (Rno)
- scav-5 (SCAVenger receptor (CD36 family) related): marker via orthology, IEA based on Cd36 (Rno)
- unc-54 (Myosin-4): implicated via orthology, IEA based on MYH7 (Hsa), MYH7B (Hsa), Myh7b (Rno); IEA based on MYH7 (Hsa)
- ahr-1 (Aryl hydrocarbon receptor protein 1): implicated via orthology, IEA based on Ahr (Rno)
- ced-9 (Apoptosis regulator ced-9): marker via orthology, IEA based on BCL2 (Hsa), Bcl2 (Rno)
- cyp-23A1 (CYtochrome P450 family): marker via orthology, IEA based on Cyp2e1 (Rno)
- ced-3 (Cell death protein 3 subunit p17): marker via orthology, IEA based on Casp3 (Rno)
- cyp-33A1 (CYtochrome P450 family): marker via orthology, IEA based on Cyp2e1 (Rno)
- clp-6 (Calpain catalytic domain-containing protein): marker via orthology, IEA based on Capn2 (Rno)
- tni-4 (Troponin I 4): implicated via orthology, IEA based on TNNI3 (Hsa)
- ant-1.3 (ADP/ATP translocase): implicated via orthology, IEA based on PET9 (Sce), SLC25A4 (Hsa)
- F25B4.7 (ADP/ATP translocase): implicated via orthology, IEA based on PET9 (Sce)
- cyp-33C7 (CYtochrome P450 family): marker via orthology, IEA based on Cyp2e1 (Rno)
- ser-1 (G-protein coupled receptors family 1 profile domain-containing protein): implicated via orthology, IEA based on Htr2b (Mmu)
- cyp-14A1 (CYtochrome P450 family): marker via orthology, IEA based on Cyp2e1 (Rno)
- cyp-34A10 (CYtochrome P450 family): marker via orthology, IEA based on Cyp2e1 (Rno)
- aipl-1 (Anaphase-promoting complex subunit 4-like WD40 domain-containing protein): implicated via orthology, IEA based on AIP1 (Sce)
- cyp-34A6 (CYtochrome P450 family): marker via orthology, IEA based on Cyp2e1 (Rno)
- jph-1 (Junctophilin-1): marker via orthology, IEA based on Jph2 (Rno)
- tnt-3 (TropoNin T;Troponin T): implicated via orthology, IEA based on TNNT2 (Hsa), tnnt2a (Dre)
- lat-1 (Latrophilin-like protein 1): marker via orthology, IEA based on ADGRL4 (Hsa)

Further genes annotated to more specific terms (17):
fnip-2, igdb-2, fln-1, mlc-4, acdh-13, elac-2, spe-15, mlc-5, unc-22, mlc-1, hum-8, lev-11, coa-5, fhod-1, cmd-1, mlc-2, aakg-1

Disease: hypertrophic cardiomyopathy
An intrinsic cardiomyopathy that is characterized by abnormal thickening (hypertrophy) of the heart without any obvious cause.
Identifier: DOID:11984
Synonyms: hypertrophic cardiomyopathies; hypertrophic obstructive cardiomyopathies; hypertrophic obstructive cardiomyopathy
Parent terms: is a intrinsic cardiomyopathy; is a subvalvular aortic stenosis
Child terms with annotated genes: COX deficiency, infantile mitochondrial myopathy (3); immunodeficiency 93 (1); familial hypertrophic cardiomyopathy (33); infantile hypertrophic cardiomyopathy (1); nuclear type mitochondrial complex I deficiency 20 (1)
